MRPS17
Homo sapiens, Harmonizome dataset Pathway Commons Protein-Protein Interactions

mitochondrial ribosomal protein S17. Mammalian mitochondrial ribosomal proteins are encoded by nuclear genes and help in protein synthesis within the mitochondrion. Mitochondrial ribosomes (mitoribosomes) consist of a small 28S subunit and a large 39S subunit. They have an estimated 75% protein to rRNA composition compared to prokaryotic ribosomes, where this ratio is reversed. Another difference between mammalian mitoribosomes and prokaryotic ribosomes is that the latter contain a 5S rRNA. Among different species, the proteins comprising the mitoribosome differ greatly in sequence, and sometimes in biochemical properties, which prevents easy recognition by sequence homology. This gene encodes a 28S subunit protein that belongs to the ribosomal protein S17P family. The encoded protein is moderately conserved between human mitochondrial and prokaryotic ribosomal proteins. Pseudogenes corresponding to this gene are found on chromosomes 1p, 3p, 6q, 14p, 18q, and Xq. [provided by RefSeq, Jul 2008] (NCBI Entrez Gene Database, 51373)

Link: http://www.ncbi.nlm.nih.gov/gene/51373
Set type: interacting protein
Association: protein-protein associations from low-throughput or high-throughput protein-protein interaction data
Measurement: association by data aggregation

Genes (588):
AARS2, AASS, ABCB7, ABCC5, ACAD9, ACADVL, ACOT9, ACTB, ACTBL2, AFG3L2, AGK, AIFM1, AIMP1, AIMP2, AKAP1, AKAP8, ALDH18A1, ALDH1B1, ALDH1L2, ALDH2, ALYREF, ANXA2, AP1M2, AP2M1, ARG1,
ASPH, ATAD3A, ATAD3B, ATAD3C, ATP5F1A, ATP5F1B, ATP5F1C, ATP5F1D, ATP5MG, ATP5PB, ATP5PD, B2M, BCAS2, BCLAF1, BMS1, BYSL, C1QBP, CANX, CAPRIN1, CAVIN1, CAVIN3, CCDC86, CDC37, CDC42, CDC5L,
CHCHD1, CIRBP, CKAP4, CLPX, CNP, COQ8A, COX4I1, CPSF1, CPSF2, CPSF6, CPSF7, CPT1A, CPT2, CSTF3, CTCF, DAP3, DARS1, DAZAP1, DBT, DDOST, DDRGK1, DDX1, DDX17, DDX18, DDX21,
DDX27, DDX28, DDX3X, DDX47, DDX5, DDX50, DDX54, DDX56, DDX6, DHCR24, DHX15, DHX30, DHX9, DKC1, DLD, DNAJA1, DNAJA3, DNAJB11, DNAJC13, DNAJC9, DPY30, ECH1, ECI1, EFTUD2, EGFR,
EIF2S1, EIF2S3, EIF3A, EIF3C, EIF3E, ELAVL1, EMG1, EPB41L1, EPRS1, ERAL1, ERBB3, ERLIN2, ESF1, ESR1, ESR2, ESYT1, ESYT2, ETFA, EWSR1, EXOSC4, EXOSC5, EXOSC6, FAM120A, FAR1, FARS2,
FASTKD1, FASTKD2, FBL, FGFBP1, FIP1L1, FLAD1, FMR1, FUBP1, FUS, FXR1, G3BP1, G3BP2, GADD45GIP1, GLDC, GLUD1, GNL2, GNL3, GPATCH4, GRB2, GRB7, GRPEL1, GRSF1, GRWD1, GTF3C1, GTF3C2,
GTF3C4, GTF3C5, GTPBP10, H1-10, H1-5, H4C6, HACD3, HADHA, HADHB, HARS2, HDHD5, HDLBP, HEXIM1, HK1, HLA-A, HLA-B, HNRNPA0, HNRNPA1, HNRNPA2B1, HNRNPA3, HNRNPAB, HNRNPC, HNRNPD, HNRNPDL, HNRNPF,
HNRNPH1, HNRNPH2, HNRNPK, HNRNPL, HNRNPM, HNRNPR, HNRNPU, HNRNPUL2, HP1BP3, HPSE, HSD17B10, HSP90AA1, HSP90AB1, HSPA1B, HSPA5, HSPA8, HSPA9, HSPD1, IARS1, IGF2BP2, IGF2BP3, IL25, ILF2, ILF3, IMMT,
IQGAP1, ISCA1, KARS1, KCTD12, KHSRP, KPNA2, KPNB1, LAMA5, LARP1, LARP4, LARS1, LETM1, LONP1, LRPPRC, LRRC59, LYAR, LYZ, MAGT1, MALSU1, MARK2, MARS1, MASP1, MATR3, MCAT, MCCC2,
MCM3, MCM5, MCU, ME2, MED17, MED30, MED4, METTL17, MICU2, MMAB, MMUT, MOGS, MOV10, MPHOSPH10, MRM1, MRM3, MRPL1, MRPL10, MRPL11, MRPL12, MRPL13, MRPL14, MRPL15, MRPL16, MRPL17,
MRPL18, MRPL19, MRPL2, MRPL20, MRPL21, MRPL22, MRPL24, MRPL27, MRPL28, MRPL3, MRPL32, MRPL37, MRPL39, MRPL4, MRPL40, MRPL41, MRPL43, MRPL44, MRPL46, MRPL47, MRPL48, MRPL49, MRPL50, MRPL51, MRPL54,
MRPL55, MRPL58, MRPL9, MRPS10, MRPS11, MRPS12, MRPS14, MRPS15, MRPS16, MRPS18A, MRPS18B, MRPS2, MRPS21, MRPS22, MRPS23, MRPS24, MRPS25, MRPS26, MRPS27, MRPS28, MRPS30, MRPS31, MRPS34, MRPS35, MRPS5,
MRPS6, MRPS7, MRPS9, MRRF, MTDH, MTG1, MTIF2, MTPAP, MTRES1, MTREX, MYBBP1A, MYLK2, NAA38, NAP1L1, NARS1, NAT10, NCAPD3, NCOA3, NCOR1, NDUFA13, NDUFA9, NDUFAF3, NDUFS1, NDUFS2, NDUFS3,
NDUFS8, NDUFV1, NGRN, NIPSNAP1, NME4, NOA1, NOC2L, NOC3L, NOC4L, NOM1, NONO, NOP14, NOP16, NOP53, NOP56, NOP9, NRIP1, NSUN2, NSUN4, NUCLEOLIN, NUDT21, OAT, OXA1L, PABPC1, PABPC5,
PABPN1, PARS2, PCCB, PDK3, PES1, PGAM5, PHB1, PHB2, PHLDA1, PIK3CA, PIK3CB, PIK3R1, PIK3R2, PIK3R3, PINX1, PKP3, PLA2G7, PLCD3, PLK1, PLRG1, PMPCA, PMPCB, PNO1, PNPLA6, PNPT1,
POLDIP2, POLR1A, POLR1C, POLR1G, POLR2E, POLRMT, PON2, POP1, POTEKP, PPP1R10, PRDX4, PRDX5, PRKDC, PRMT1, PRORP, PRPF19, PRPF3, PRPF4, PRPF6, PTBP1, PTCD1, PTCD3, PUF60, PUM3, PUS1,
PUSL1, PYCR2, QARS, RAE1, RARS1, RARS2, RBFA, RBM14, RBM15, RBM19, RBM26, RBM3, RBM39, RBM42, RBMX, RCC1L, RNF2, RPL10, RPL15, RPL17, RPL18, RPL19, RPL21, RPL22, RPL23,
RPL23A, RPL24, RPL26, RPL26L1, RPL27, RPL27A, RPL3, RPL31, RPL32, RPL35, RPL36, RPL36AL, RPL38, RPL4, RPL5, RPL6, RPL7A, RPL8, RPLP0, RPLP0P6, RPLP2, RPN1, RPS10, RPS11, RPS12,
RPS13, RPS14, RPS15, RPS15A, RPS17, RPS18, RPS2, RPS20, RPS23, RPS24, RPS25, RPS26, RPS27, RPS28, RPS29, RPS3, RPS3A, RPS4X, RPS6, RPS7, RPS8, RPS9, RPSA, RPUSD3, RPUSD4,
RRP12, RSL1D1, RTCB, RTRAF, S100A10, SARS2, SART1, SDAD1, SDHA, SERBP1, SF1, SF3B1, SF3B2, SF3B3, SFPQ, SFXN1, SGPL1, SHC1, SHMT2, SLC1A3, SLC25A1, SLC25A10, SLC25A11, SLC25A12, SLC25A13,
SLC25A18, SLC25A3, SLC25A4, SLC25A5, SLC25A6, SLC27A2, SLC3A2, SLIRP, SLTM, SNRNP200, SNRNP70, SNRPA1, SNRPB2, SNRPC, SNRPD1, SNRPD2, SNRPD3, SOX15, SREK1, SRP14, SRP9, SRPRB, SRSF11, SSBP1, SSR1,
SSR4, STAU1, STOML2, SUCLA2, SUCLG1, SUCLG2, SUPV3L1, SYNCRIP, SYNE1, TAF15, TARDBP, TARS2, TEFM, TFAM, TFB1M, TFB2M, THNSL1, THRAP3, TIAL1, TIMM21, TJP1, TMLHE, TOP1, TRIM24, TRIM28,
TRMT10C, TRMT112, TRMT6, TRMT61A, TRUB2, TSLIG3B, TSR1, TUBA4A, TUBB, TUFM, TWNK, U2AF2, UBA52, UBC, UFL1, UQCRC1, UQCRC2, UQCRFS1, USP10, USP39, UTP14A, UTP23, UTP3, VARS2, VDAC1,
VDAC3, XRN2, YARS2, YBX1, YBX3, YME1L1, ZC3H4, ZC3HAV1, ZCCHC3, ZFP91, ZNF326, ZNF787, ZNHIT3
